Sorex caecutiens: curated Gene Ontology annotations
Source: UniProt-GOA
Evidence codes: ISS sequence or structural similarity

mitochondrial inner membrane (cellular component, GO:0005743)
- MT-CYB (Cytochrome b): located in, ISS
